G alpha (q) signalling events
Homo sapiens, Harmonizome dataset Reactome Pathways 2024

Link: https://reactome.org/PathwayBrowser/#/R-HSA-416476
Set type: pathway
Association: protein-pathway associations from curated pathways
Measurement: association by literature curation

Genes (217):
RPS6KA3 GNG8 NTS GNG10 GNGT1 FFAR2 GNG12 HTR2B RGS3 NMU RPS6KA1 PRKCH CYSLTR2 CCKAR AGTR1 QRFP GRK5 GNA14 ADRA1A NPS SOS1 DGKE GHRL TRPC7 PTGFR
MLNR XCR1 DGKK BDKRB2 RGS18 GNG13 PTGER1 MMP3 DGKG UTS2R KNG1 F2R ITPR2 F2RL2 GNB5 DGKZ MAPK3 NMUR2 ADRA1B GPRC6A PROKR1 GNG7 NRAS GPR68 RGS5
NMS MCHR2 GNRH2 QRFPR DGKD GNRH1 MCHR1 GAST AVPR1B AVP GNA15 DGKH GNB2 GNG4 GNB3 NTSR1 GPR143 OPN4 ANXA1 GNA11 DAGLA GCGR NPSR1 EDN3 EDNRA
PRKCQ UTS2 ADRA1D CYSLTR1 AGT GRPR GRB2 TACR3 TAC3 GNG3 P2RY1 PMCH GNB4 OXTR EDNRB KALRN F2RL3 TAC1 GPR132 MAPK1 PLCB2 PRKCE XCL1 NPFFR2 TRH
PIK3R3 GNG2 P2RY6 DGKQ LTB4R ITPR3 AVPR1A RPS6KA2 GRP PRKCA GPR17 RASGRP1 MLN HTR2A TRPC6 RASGRP2 PROK1 LPAR1 PIK3R1 FPR2 DGKI GNAQ HRH1 CASR EGFR
APP CHRM3 GNRHR RGS2 LPAR4 PROKR2 FFAR3 LPAR3 TRIO GNG5 NPFFR1 GNG11 TRPC3 RGS19 LPAR5 NMBR LPAR2 ABHD6 DAGLB EDN2 TACR1 P2RY2 CCK GPR39 MGLL
GNGT2 CHRM5 CCKBR CCL23 KISS1 HBEGF KISS1R HCRTR1 OXT PTAFR P2RY10 GCG RGS4 EDN1 GRK2 GPR4 ABHD12 GRM1 BTK PIK3R2 TRHR NTSR2 PRKCD TBXA2R PIK3CA
KRAS XCL2 PLCB3 GPR65 GHSR HRAS NPFF RGS16 ITPR1 BRS3 HTR2C F2RL1 MAPK7 ARHGEF25 NMUR1 PLCB4 HCRT HCRTR2 P2RY11 GNB1 UTS2B TACR2 PROK2 CREB1 RGS17
SAA1 FFAR1 BDKRB1 F2 RGSL1 DGKB RGS13 RGS21 LPAR6 CHRM1 RGS1 NMB FFAR4 GRM5 LTB4R2 PLCB1 DGKA
